amine catabolic process
Candida dubliniensis CD36, Gene Ontology annotations

The chemical reactions and pathways resulting in the breakdown of any organic compound that is weakly basic in character and contains an amino or a substituted amino group. Amines are called primary, secondary, or tertiary according to whether one, two, or three carbon atoms are attached to the nitrogen atom.

Identifier: GO:0009310
Synonyms: amine breakdown; amine catabolism; amine degradation
Parent terms: is a catabolic process; is a amine metabolic process
Aspect: biological process
Evidence codes: IEA electronic annotation

Genes annotated directly (1):
- AMO1 (Amo1p): acts upstream of or within, IEA
